Organism: Mus musculus
Source: Alliance of Genome Resources curated wild-type expression
Aspect: anatomical structure

Genes expressed here (1):
- Kdr (kinase insert domain protein receptor): (TS13, RNA in situ) PMID:8223275

Structure: right vitelline vein extraembryonic part
Identifier: EMAPA:16381
Parent terms: part of vitelline vein extraembryonic part; part of right vitelline vein
